Organism: Homo sapiens
Source: Enrichr library PhenGenI Association 2021
Set type: genes mapped to variants associated with a trait
Resource: https://www.ncbi.nlm.nih.gov/gap/phegeni

Genes (26):
ADGRB3, CCR6, CHRNA2, CPS1-IT1, FAM13C, GLT1D1, GRB10, HMGN1P22, JAKMIP1, LINC00693, LMBRD1, MESTP4, MIR378D1, NRXN1, PRKCE, PRORP, PRSS35, PTTG1P1, RPS27P10, SDK2, SLC16A7, SLC7A2, SMIM21, SNORD56B, ZBED5-AS1,
ZNF516

Set: Zileuton
